Relations of Homo sapiens FAM177B in curated interaction databases, through Pathway Commons

FAM177B interacts with RIGI (BioGRID) [PMID 32513696]; RPS16 (IntAct/BioGRID) [PMID 30021884]; TMCO1 (IntAct/BioGRID) [PMID 30021884].